# PYCR1-related De Barsy syndrome ORPHA:293633

Organism: Homo sapiens
Source: Enrichr library Orphanet Augmented 2021
Set type: genes associated with a disease
Resource: http://www.orphadata.org/

Genes (101):
GARS1 PRMT1 DHCR7 CCT7 AHCY CCT4 TUBB PHB1 AARS1 TRIP13 POC1A RECQL4 KPNA2 CDC6 TLCD1 EIF3B CDC45 RUVBL2 POGLUT2 GCAT CDCA8 TUBG1 CCT6A PACSIN3 MEX3A
BIRC5 LRRC59 TRAIP VARS1 SIX5 IARS1 SLC25A10 ATAD3A ZWINT RAN NME2 NR2F6 CCNB1 ALDH18A1 PLK1 TK1 SAE1 CENPA CDCA5 PPP1R14B TEAD4 PSMB5 CDC25A IQGAP3 PBK
CCT3 STIP1 KIF2C MCM4 KIF20A TRAP1 TMEM97 IMPDH2 PKMYT1 CDK4 LMNB2 KAZALD1 NPM3 DSCC1 TYMS TICRR TEDC2 B9D1 PDIA4 KIF7 CBX2 CCT2 PYCR1 PRMT5 PIMREG
RAC3 B4GALT2 JPT2 DYNC2I2 SSRP1 HSPD1 TLCD3A MTHFD1L PRDX4 KIF4A DNAAF5 POLD2 UBE2T STC2 SHMT2 CDC20 NT5DC2 UCK2 CDK1 TPX2 KIFC1 CCNB2 NME1 ACLY PAICS
CHAC1
